RD
Homo sapiens, Enrichr library DepMap CRISPR GeneDependency CellLines 2023

Set type: genes whose CRISPR knockout reduces the fitness of a cancer cell line
Resource: https://depmap.org/

Genes (431):
ABHD17A, ACACA, ACSL3, ADAT2, ADAT3, AIFM1, AKIRIN1, AMY2A, ANKRD11, AP3B1, AQP12B, ARHGAP1, ARL8B, ARMC5, ASCC3, ASS1, ATG10, ATG3, ATG9A, ATP23, ATP2B1, ATP5ME, ATP5MG, ATP5PF, ATP5PO,
ATPAF2, ATXN10, ATXN7L3, AURKAIP1, BAP1, BBLN, BCL9, BNIP3, BRCA2, BRD7, C18ORF21, C19orf25, C1D, C7orf25, C9orf78, CA5A, CAD, CAMLG, CARM1, CASC3, CBLL1, CCDC137, CCDC142, CCND3, CD276,
CD2BP2, CDC42SE1, CDK6, CDS2, CEACAM6, CEP152, CEP55, CEP85, CEP97, CHCHD3, CHD8, CHTF18, CKS2, CMC1, CNOT9, COA5, COG2, COG7, COQ2, COQ3, COX5B, COX6C, CRAMP1, CTAGE9, CTBP2,
CTDNEP1, CUL2, CWC25, CXCL1, CYB5B, CYB5R4, CYP4F11, DCTN1, DDX1, DIAPH3, DMAC1, DNAJA1, DNAJC13, DNAJC19, DNLZ, DOLK, DOLPP1, DPY30, DRG1, DROSHA, ECSIT, EED, EEF1AKMT2, EFNA3, EHMT2,
EIF5AL1, EIF5B, EIPR1, EMC1, EMC2, EMC4, EMC6, EMC8, ENDOG, ENSA, EP300, EPC2, EPG5, ERAL1, FAF2, FAM168A, FARS2, FASN, FERMT2, FLII, FOSL1, FPGS, GET1, GET4, GFM1,
GGTLC1, GLRX3, GLRX5, GMNN, GOLGA6B, GOLGA8N, GOLGA8R, GPI, GSTM4, GTF2I, GTPBP1, GTPBP2, H2AC7, H2AC8, H2BC10, H2BC14, H2BC3, H3C11, HCN2, HEXIM1, HJV, HNRNPA1, HNRNPA1L2, HSD17B10, HSD17B12,
HSF1, HSP90AA1, HSP90AB1, HYLS1, IBA57, ICE2, IGF1R, IMMT, INTS10, INTS15, IRS1, ISCA1, IST1, JMJD6, KAT2A, KCNJ9, KCTD10, KMT5B, KPNA2, KPNA6, KRABD5, KRTAP10-9, KRTAP5-1, KRTAP5-3, LAMTOR1,
LAMTOR4, LARS2, LCE3A, LCMT1, LCN10, LDB1, LENG1, LENG8, LLPH, LRRC37A2, LSM12, LUC7L2, MBTPS2, MED10, MED13L, MED15, MED19, MED25, MED7, METTL1, METTL15, MICOS10, MIDN, MIMS1, MIOS,
MIX23, MMGT1, MRE11, MRPL11, MRPL12, MRPL14, MRPL16, MRPL17, MRPL19, MRPL22, MRPL23, MRPL24, MRPL28, MRPL3, MRPL46, MRPL47, MRPL50, MRPL51, MRPL9, MRPS15, MRPS17, MRPS18B, MRPS26, MRPS27, MRPS28,
MRPS30, MRPS31, MRPS35, MRPS6, MRPS7, MT1X, MT2A, MTCH2, MTERF3, MTFMT, MTIF2, MTO1, MTRF1L, MXRA7, MYBL2, MYOD1, MZF1, NAA35, NDE1, NDUFA1, NDUFA10, NDUFA13, NDUFA2, NDUFA6, NDUFA8,
NDUFAF3, NDUFAF4, NDUFB11, NDUFB4, NDUFB8, NDUFS1, NDUFS2, NDUFS7, NDUFV1, NFE2L3, NGRN, NIPBL, NME6, NPB, NRAS, NRDC, NSMCE1, NSMCE2, NSUN4, NUBPL, NUDT17, NUP58, NUTM2A, NXT1, OGA,
OR10A4, OR4C46, OR4K1, OR6C6, OR8A1, OST4, PARL, PARS2, PAX7, PCYT2, PDCL3, PDSS1, PHF12, PIK3CA, PIK3R4, PITRM1, PITX3, PLEKHM1, PNISR, PNKP, POC1A, POC1B, POLG, POLG2, POLR1G,
POLR3D, POM121, POT1, PPP1R35, PRCC, PRORP, PRPF39, PRRC2A, PSMD9, PSMG1, PTBP1, PTCD1, PTDSS1, PTTG1, PUM1, RAF1, RANBP1, RARS2, RB1CC1, RCC1L, RCOR1, RGP1, RIF1, RND1, RNF168,
RNF216, RNF40, RPP25L, RPUSD4, RRAGA, RRAGC, RTN4IP1, RTRAF, RTTN, S100A14, SBNO2, SCAF4, SCG5, SDHAF2, SEC62, SELENOI, SETD5, SHOC2, SIX1, SLC25A18, SLC25A5, SLC39A10, SLF2, SLIRP, SMARCA4,
SMIM3, SMS, SNAI2, SNAP29, SNRNP48, SP2, SPAG5, SPICE1, SPTSSA, SRD5A3, SREBF2, SREK1, SSBP1, SSBP3, SSX5, STAMBP, STT3A, SUPT20H, SUZ12, SVBP, TADA1, TADA2A, TADA2B, TADA3, TAF13,
TAF5L, TAFAZZIN, TBL1XR1, TCERG1, TEDC2, TEFM, THRAP3, TIPARP, TMEM167A, TMEM242, TMEM41B, TNNT2, TOMM70, TPRKB, TRIM28, TRMT10C, TRMT6, TRMT61A, TRNAU1AP, TSC22D2, TSEN34, TUBB4B, TUBD1, TUBE1, TUSC2,
TYRO3, UBB, UBE2S, UBE2V1, UNC50, UQCRB, UQCRQ, USE1, USP14, USP18, UTP14A, VDAC2, VMA21, VPS16, VPS36, VPS39, VPS45, VPS52, VPS53, VPS54, WARS2, WDR4, WSB2, XRCC2, YEATS2,
YME1L1, YTHDF2, ZC3H13, ZEB2, ZNF468, ZZZ3
